positive regulation of lipoprotein transport
Homo sapiens, Gene Ontology annotations

Any process that activates or increases the rate or extent of lipoprotein transport.

Identifier: GO:0140077
Parent terms: is a positive regulation of protein transport; is a regulation of lipoprotein transport
Regulates: positively regulates lipoprotein transport
Aspect: biological process
Evidence codes: IDA direct assay; IMP mutant phenotype

Genes annotated directly (5):
- APOE (apolipoprotein E): involved in, IDA (has input very-low-density lipoprotein particle) PMID:8300609
- PGRMC1 (progesterone receptor membrane component 1): involved in, IMP PMID:30443021
- PPARG (peroxisome proliferator activated receptor gamma): involved in, IDA PMID:9568716
- RXRA (retinoid X receptor alpha): involved in, IDA PMID:9568716
- TMEM97 (transmembrane protein 97): involved in, IMP PMID:30443021
